# RecQ family helicase-topoisomerase III complex

Organism: Canis lupus familiaris
Source: Gene Ontology annotations
Aspect: cellular component
Evidence codes: IBA biological aspect of ancestor; IEA electronic annotation

A complex containing a RecQ family helicase and a topoisomerase III homologue (a member of the topoisomerase type IA subfamily); may also include one or more additional proteins; conserved from E. coli to human.

Genes annotated directly (3):
- BLM (BLM RecQ like helicase): part of, IEA
- RMI2 (RecQ mediated genome instability 2): part of, IEA
- TOP3A (DNA topoisomerase III alpha): part of, IBA; IEA

Identifier: GO:0031422
Synonyms: RecQ helicase-Topo III complex
Parent terms: is a DNA helicase complex; part of chromosome
